Organism: Mus musculus
Source: Mouse Genome Informatics, Mammalian Phenotype annotations of single-gene genotypes

Genes whose perturbation gives this phenotype (13):
- Pgr (progesterone receptor): Pgr<tm1Bwo>/Pgr<tm1Bwo> PMID:20029965; Pgr<tm4.2Lyd>/Pgr<tm4.2Lyd> PMID:20029965
- Sprn (shadow of prion protein): Sprn<em1Jvt>/Sprn<em1Jvt> PMID:32317725
- Zfp157 (zinc finger protein 157): Zfp157<Gt(XC356)Byg>/Zfp157<Gt(XC356)Byg> PMID:22588720
- Stat5b (signal transducer and activator of transcription 5B): Stat5b<tm1Jni>/Stat5b<tm1Jni> PMID:9630227
- Skil (SKI-like proto-oncogene): Skil<tm2Spw>/Skil<tm2Spw> PMID:22833129
- Lif (leukemia inhibitory factor): Lif<tm1Stw>/Lif<tm1Stw> PMID:12810593
- Hoxc6 (homeobox C6): Hoxc6<tm1Dds>/Hoxc6<tm1Dds> PMID:11002345
- Nos2 (nitric oxide synthase 2, inducible): Nos2<tm1Mrl>/Nos2<tm1Mrl> PMID:20345368
- Oas2 (2'-5' oligoadenylate synthetase 2): Oas2<M1Apb>/Oas2<M1Apb> PMID:29117179
- Mrtfa (myocardin related transcription factor A): Mrtfa<tm1Swm>/Mrtfa<tm1Swm> PMID:16847333
- Atp7b (ATPase, copper transporting, beta polypeptide): Atp7b<tm1Tcg>/Atp7b<tm1Tcg> PMID:10441329
- Stat5a (signal transducer and activator of transcription 5A): Stat5a<tm1Jni>/Stat5a<tm1Jni> PMID:9630227
- Mir31 (microRNA 31): Mir31<em1Nju>/Mir31<em1Nju> PMID:29051494

Further genes annotated to more specific terms (70):
Afap1, Agap2, Areg, B4galt1, Bhlha15, Brca1, Bsx, Btn1a1, Cav1, Ccnd1, Ccne1, Cebpb, Cebpd, Chuk, Csf1, Csn1s1, Csn3, Cuzd1, Ddr1, Dgat1, Egfr, Elf5, Erbb3, Foxa1, Foxb1,
G0s2, Gal, Ghrhr, Gja1, Gpat4, Gt(ROSA)26Sor, Gusb, Hr, Id2, Igfbp7, Inhbb, Kalrn, Lao1, Lepr, Lpo, Med1, Mfge8, Mir193b, Mirc19, Neat1, Neurl1a, Nme1, Oxt, Oxtr, Plg,
Plgrkt, Prlr, Ptprf, Pxmp2, Pygo2, Rb1, Robo1, Rxfp1, Sirt1, Slc30a2, Slc30a4, Slc6a3, Stat6, Thrsp, Timp3, Tnfrsf11a, Tnfsf11, Vgf, Xdh, Xiap

Phenotype: abnormal mammary gland physiology
any functional anomaly of the compound, alveolar and apocrine milk-secreting gland that lies within the breast
Identifier: MP:0001881
Synonyms: abnormal breast physiology; abnormal Brustdruese physiology; abnormal glandula mammaria physiology; abnormal Lactiferous gland physiology; abnormal lactiferous gland physiology; abnormal Lobe of breast physiology
Parent terms: is a abnormal skin adnexa physiology; is a abnormal apocrine gland physiology
Child terms with annotated genes: abnormal lactation (65); abnormal mammary gland epithelium physiology (22); mastitis (3); increased mammary gland apoptosis (9)
